# polyarteritis nodosa

Organism: Mus musculus
Source: Alliance of Genome Resources disease annotations
Evidence codes: IEA electronic annotation

A vasculitis that is characterized by necrotizing inflammation of medium or small arteries.

Associated genes (6):
- Fgf2 (fibroblast growth factor 2): marker via orthology, IEA based on FGF2 (Hsa)
- Eln (elastin): implicated via orthology, IEA based on ELN (Hsa)
- Cx3cl1 (C-X3-C motif chemokine ligand 1): marker via orthology, IEA based on CX3CL1 (Hsa)
- Gdnf (glial cell line derived neurotrophic factor): marker via orthology, IEA based on GDNF (Hsa)
- Gfra1 (glial cell line derived neurotrophic factor family receptor alpha 1): marker via orthology, IEA based on GFRA1 (Hsa)
- Vegfa (vascular endothelial growth factor A): marker via orthology, IEA based on VEGFA (Hsa)

Identifier: DOID:9810
Synonyms: essential polyarteritis; necrotizing arteritis; periarteritis nodosa
Parent terms: is a Arteritis; is a Systemic Vasculitis; is a vascular skin disease
